# culture fluid

Organism: Homo sapiens
Source: Harmonizome dataset TISSUES Text-mining Tissue Protein Expression Evidence Scores
Set type: tissue
Association: protein-tissue associations from automated text-mining of biomedical literature
Measurement: association by text-mining

The liquid culture medium, obtained after filtration of the cell culture. (BRENDA Tissue and Enzyme Source Ontology, BTO_0002233)

Genes (175):
PLG OR6B1 ERVW-1 CDIPT IFNA1 ERF CSN1S1 TNF IL1A ENGASE IL2 PLAT SH2D3A MIR1273D LYZ RPS21 GGACT LACTB MED28 ALB SNRNP27 INTS1 KRT32 ZNF17 IL1B
ZNF347 CCL2 TGFB1 HSFX2 HSFX1 PI3 CENPV MST1 CD4 NAALADL1 MUC5B AFP MMP1 INMT RNASEH2A MRPL58 TPSAB1 GML IFNG DCAF7 CCDC85B MMP9 TIMP1 NBPF8 MAN2A1
MANBA ALPG ALPL ALPP IL6 NBPF10 SCO1 PMEPA1 SERPINA1 MLC1 ZMPSTE24 CFI BRD3 PRM1 EFHC1 IL12RB2 HAUS3 PPA1 CAMKV CD79A GLB1 IFNB1 ACO2 SERPINF2 CTRB2
PRSS58 AKAP13 TTL CACNA2D4 CTRB1 PLAU FRZB ANXA5 DNA2 MOCS2 ELANE TIMP2 F8 SERPINA4 KRT84 RAF1 ATF5 VIL1 TGFBI ACKR1 ACP3 CAT INF2 UCHL3 RAPH1
LECT2 IL1RN ATXN3 GGPS1 PGRMC2 GPI MMP13 HBB CCL13 CAV2 CXCL8 MLN MGAT4C SERPINF1 LGALS7 XRCC2 CPD NT5C2 ZMYND10 SOCS2 IGHV3-30 CTSG FURIN NDUFAB1 MGAM
FN1 SH2D3C SOD2 THY1 DECR1 TPI1 GABARAP IL4 MAF PTH NELFCD INS SRPRA EXO1 HEXD ROM1 HBD MIF GALE SLPI CHIA AK2 MBP IRX2-DT PNLIP
PROS1 SEMA7A LSR S100A2 UNC5B CCL3 BLVRA TSPO NHS TF DHFR KCNJ13 IL10 SDCBP ACTB DCPS SNHG12 ACSS2 CFH METTL13 SERPINH1 CA5B ACTG1 TSKU UTS2R
